Organism: Homo sapiens
Source: miEAA, NPInter mature

microRNAs (117):
hsa-miR-519d-3p, hsa-miR-629-3p, hsa-miR-6807-3p, hsa-miR-545-3p, hsa-miR-548c-3p, hsa-miR-935, hsa-miR-190b-5p, hsa-miR-217-5p, hsa-miR-372-3p, hsa-miR-590-3p, hsa-miR-411-3p, hsa-miR-657, hsa-miR-4270, hsa-miR-20a-3p, hsa-miR-616-3p, hsa-miR-526b-3p, hsa-miR-548x-3p, hsa-miR-218-1-3p, hsa-miR-302d-3p, hsa-miR-34b-3p, hsa-miR-203a-3p, hsa-miR-448, hsa-miR-520b-3p, hsa-miR-888-3p, hsa-miR-107,
hsa-miR-3166, hsa-miR-548f-3p, hsa-miR-519c-3p, hsa-miR-190a-5p, hsa-miR-2054, hsa-miR-548p, hsa-miR-20b-3p, hsa-miR-890, hsa-miR-520c-3p, hsa-miR-556-3p, hsa-miR-759, hsa-miR-379-3p, hsa-miR-9-3p, hsa-miR-493-3p, hsa-miR-106b-3p, hsa-miR-3152-3p, hsa-miR-378a-3p, hsa-miR-342-3p, hsa-miR-17-3p, hsa-miR-4297, hsa-miR-378c, hsa-miR-105-3p, hsa-miR-362-3p, hsa-miR-548a-3p, hsa-miR-30e-3p,
hsa-miR-374b-3p, hsa-miR-943, hsa-miR-376a-3p, hsa-miR-4330, hsa-miR-218-2-3p, hsa-miR-369-3p, hsa-miR-28-3p, hsa-miR-708-3p, hsa-miR-494-3p, hsa-miR-335-3p, hsa-miR-1183, hsa-miR-3143, hsa-miR-519a-3p, hsa-miR-1236-3p, hsa-miR-93-3p, hsa-miR-520e-3p, hsa-miR-300, hsa-miR-374a-3p, hsa-miR-140-3p, hsa-miR-4327, hsa-miR-422a, hsa-miR-425-3p, hsa-miR-3120-3p, hsa-miR-146a-3p, hsa-miR-519b-3p,
hsa-miR-7-1-3p, hsa-miR-367-3p, hsa-miR-520a-3p, hsa-miR-302e, hsa-miR-200a-3p, hsa-miR-148b-3p, hsa-miR-466, hsa-miR-586, hsa-miR-1179, hsa-miR-3074-3p, hsa-miR-3121-3p, hsa-miR-302b-3p, hsa-miR-499a-3p, hsa-miR-302a-3p, hsa-miR-3139, hsa-miR-182-3p, hsa-miR-377-3p, hsa-miR-2278, hsa-miR-520d-3p, hsa-miR-4277, hsa-miR-3125, hsa-miR-1207-3p, hsa-miR-622, hsa-miR-338-3p, hsa-miR-106a-3p,
hsa-miR-373-3p, hsa-miR-103a-2-5p, hsa-miR-4303, hsa-miR-548e-3p, hsa-miR-3065-3p, hsa-miR-548g-3p, hsa-miR-196a-3p, hsa-miR-381-3p, hsa-miR-376b-3p, hsa-miR-1226-3p, hsa-miR-141-3p, hsa-miR-3117-3p, hsa-miR-302c-3p, hsa-miR-1258, hsa-miR-136-3p, hsa-miR-181a-3p, hsa-miR-633

microRNA set: FOXJ3
